Kinase: BRK (protein tyrosine kinase 6)
Species: Homo sapiens
Database: KEA3, The Kinase Library library
Content: substrates predicted from peptide-array kinase motifs

Predicted substrates (67):
ADGRL2, ARHGAP35, ARHGAP42, ARHGEF2, ARIH2, BLK, CD226, CDKN1B, CHD1, CHD2, CHERP, CNOT9, CSRP1, CSRP2, CYP19A1, DLG3, DNER, DOK3, EHD1, ELP3, EPB41, EPB41L2, FAT2, FDFT1, FRK,
GAREM1, GCHFR, GCSAM, GIT1, HAVCR2, HDAC6, HNRNPF, HNRNPH1, IPO9, KNL1, LAT2, LCK, LPP, LSM14B, LYN, MAF, MFAP3, MYO1B, NCKAP5, NECTIN4, OSBPL3, POLR2E, RP9, SACK1B, SF3B2,
SKAP1, SMG6, SMG8, SPTLC1, SRSF9, SYNE2, TBK1, TEX2, TGFBRAP1, THEMIS, TP53BP2, UBAP2L, UBE2E1, UBE2E2, UBE2E3, VAV1, ZDHHC17
